GO term: uridine biosynthetic process
Species: Homo sapiens
Database: Gene Ontology annotations
Description: The chemical reactions and pathways resulting in the formation of uridine, uracil riboside, a ribonucleoside very widely distributed but occurring almost entirely as phosphoric esters in ribonucleotides and ribonucleic acids.
Identifier: GO:0046109
Synonyms: uridine anabolism; uridine biosynthesis; uridine formation; uridine synthesis
Parent terms: is a uridine metabolic process; is a pyrimidine ribonucleoside biosynthetic process
Aspect: biological process
Evidence codes: IBA biological aspect of ancestor

Genes annotated directly (1):
- CDA (cytidine deaminase): involved in, IBA
